Organism: Gallus gallus
Source: Gene Ontology annotations
Aspect: molecular function
Evidence codes: IBA biological aspect of ancestor; IEA electronic annotation; ISS sequence or structural similarity

Genes annotated directly (1):
- DNTT: enables, IEA; ISS; IBA

GO term: DNA nucleotidylexotransferase activity
Catalysis of the reaction: deoxynucleoside triphosphate + DNA(n) = diphosphate + DNA(n+1); template-independent extension of the 3'-end of a DNA strand by one nucleotide at a time.
Identifier: GO:0003912
Parent terms: is a DNA polymerase activity
